# Undetectable light-adapted electroretinogram

Organism: Homo sapiens
Source: Human Phenotype Ontology gene annotations

No detectable response to the light-adapted 3.0 ERG (single-flash cone response). This type of ERG measures responses of the cone system; a-waves arise from cone photoreceptors and cone off-bipolar cells; the b-wave comes from On- and Off-cone bipolar cells.

Genes with this phenotype in their diseases (8):
- ATF6 (activating transcription factor 6): Achromatopsia (ORPHA:49382, very frequent)
- CFAP20 (cilia and flagella associated protein 20): retinitis pigmentosa 107 (OMIM:621587, 2/2)
- CNGA3 (cyclic nucleotide gated channel subunit alpha 3): Achromatopsia (ORPHA:49382, very frequent); achromatopsia 2 (OMIM:216900, 2/2)
- CNGB3 (cyclic nucleotide gated channel subunit beta 3): Achromatopsia (ORPHA:49382, very frequent)
- GNAT2 (G protein subunit alpha transducin 2): Achromatopsia (ORPHA:49382, very frequent)
- PDE6C (phosphodiesterase 6C): Achromatopsia (ORPHA:49382, very frequent); cone dystrophy 4 (OMIM:613093, 5/6)
- PDE6H (phosphodiesterase 6H): Achromatopsia (ORPHA:49382, very frequent)
- RPGR (retinitis pigmentosa GTPase regulator): Achromatopsia (ORPHA:49382, very frequent)

Identifier: HP:0030465
Synonyms: Absent photopic (cone) responses on ERG; non-detectable photopic ERG
Parent terms: is a Abnormal light-adapted electroretinogram
